# rRNA (uridine-N3-)-methyltransferase activity

Organism: Mus musculus
Source: Gene Ontology annotations
Aspect: molecular function
Evidence codes: IBA biological aspect of ancestor; IEA electronic annotation; ISO sequence orthology; ISS sequence or structural similarity

Catalysis of the reaction: S-adenosyl-L-methionine + rRNA = S-adenosyl-L-homocysteine + rRNA containing N3-methyluridine.

Genes annotated directly (2):
- Fdxacb1 (ferredoxin-fold anticodon binding domain containing 1): enables, IEA; IBA
- Spout1 (SPOUT domain containing methyltransferase 1): enables, ISS; IEA; ISO

Identifier: GO:0070042
Parent terms: is a N-methyltransferase activity; is a rRNA (uridine) methyltransferase activity
